Organism: Sus scrofa
Source: Gene Ontology annotations
Aspect: biological process
Further genes annotated only to more specific terms: 603
Evidence codes: IBA biological aspect of ancestor; IEA electronic annotation

Genes annotated directly (2):
- LRATD1 (LRAT domain containing 1): involved in, IBA; IEA
- ACTB (actin beta): involved in, IBA; IEA

Genes annotated directly: involved in, IEA (11):
- SCN11A (sodium voltage-gated channel alpha subunit 11)
- ITGB4 (integrin subunit beta 4)
- DRC4 (dynein regulatory complex subunit 4)
- ADAM17 (ADAM metallopeptidase domain 17)
- SRPX2 (sushi repeat containing protein X-linked 2)
- IER2 (immediate early response 2)
- TGFBR1 (transforming growth factor beta receptor 1)
- EPHA2 (EPH receptor A2)
- MMP14 (matrix metallopeptidase 14)
- ETS1 (ETS proto-oncogene 1, transcription factor)
- CD34 (CD34 molecule)

Genes annotated directly: involved in, IBA (5):
- ACTL8 (actin like 8)
- ACTE1 (actin epsilon 1)
- ACTBL2 (actin beta like 2)
- PHACTR1 (phosphatase and actin regulator 1)
- BRK1 (BRICK1 subunit of SCAR/WAVE actin nucleating complex)

GO term: cell motility
Any process involved in the controlled self-propelled movement of a cell that results in translocation of the cell from one place to another.
Identifier: GO:0048870
Synonyms: cell locomotion; movement of a cell
Parent terms: is a cellular process
Child terms with annotated genes: cilium or flagellum-dependent cell motility (126); cell migration (482); cell motility involved in cerebral cortex radial glia guided migration (3); cytoplasmic actin-based contraction involved in cell motility (1); actin polymerization-dependent cell motility (1); sperm motility (113)
